# mmu-miR-181a-2-3p

Organism: Mus musculus
Source: DIANA-TarBase v9

Targets supported by HITS-CLIP (33):
Acsl4, Agl, Anxa5, Cdc42, Clasp2, Ctsh, Eif3c, Emp3, Fkbp3, Gss, Heatr5a, Hip1, Ipo7, Macf1, Ocrl, Pex3, Pnpla8, Prrc2c, Rab21, Rfwd3, Rptor, Slc25a13, Soat1, Tgfbr1, Tmem115,
Tmem248, Uqcrc1, Usp1, Usp24, Vcp, Wdr1, Zbtb6, Znfx1

Targets supported by qCLASH (3):
Ccdc71l, Polr2a, Sez6l
